Organism: Homo sapiens
Source: MSigDB 2026.2.Hs, GO molecular function

Members (6):
APOA4 APOA2 APOA5 APOC1 APOA1 APOE

Gene set: GOMF_PHOSPHATIDYLCHOLINE_STEROL_O_ACYLTRANSFERASE_ACTIVATOR_ACTIVITY
phosphatidylcholine-sterol O-acyltransferase activator activity
Exact source: GO:0060228
